# anterior/posterior pattern specification involved in pronephros development

Organism: Danio rerio
Source: ZFIN single-gene phenotypes, by affected structure or process
Aspect: biological process

The developmental process that results in the creation of defined areas or spaces within the pronephros along the anterior/posterior axis to which cells respond and eventually are instructed to differentiate.

Genes whose perturbation gives this phenotype (1):
- cyp26a1 (cytochrome P450 family 26 subfamily A member 1): (disrupted) TU + MO1-cyp26a1 ZDB-PUB-160715-7

Identifier: GO:0034672
Synonyms: anterior/posterior pattern specification involved in pronephric kidney development
Parent terms: is a anterior/posterior pattern specification; part of pronephros development
